Set: Brg1-associated complex I
Species: Homo sapiens
Database: Harmonizome dataset CORUM Protein Complexes
Link: http://mips.helmholtz-muenchen.de/genre/proj/corum/complexdetails.html?id=710
Set type: protein complex
Association: protein-protein complex associations from curated complexes
Measurement: association by literature curation

Genes (9):
- ARID1A (AT-rich interaction domain 1A)
- PRMT5 (protein arginine methyltransferase 5)
- SMARCC1 (SWI/SNF related BAF chromatin remodeling complex subunit C1)
- SMARCC2 (SWI/SNF related BAF chromatin remodeling complex subunit C2)
- SMARCD2 (SWI/SNF related BAF chromatin remodeling complex subunit D2)
- SMARCE1 (SWI/SNF related BAF chromatin remodeling complex subunit E1)
- ACTL6A (actin like 6A)
- SMARCA4 (SWI/SNF related BAF chromatin remodeling complex subunit ATPase 4)
- SMARCB1 (SWI/SNF related BAF chromatin remodeling complex subunit B1)
